Organism: Homo sapiens
Source: Rat Genome Database disease ontology annotations
Evidence codes: EXP inferred from experiment; IAGP association of genotype and phenotype

Genes annotated directly (1):
- APOE (apolipoprotein E): EXP from CTD PMID:11095479; IAGP from OMIM; IAGP from ClinVar PMID:10432380; 2 more

Disease: sea-blue histiocytosis
A sphingolipidosis characterized by dysfunctional metabolism of sphingolipids.
Identifier: DOID:4423
Synonyms: sea-blue histiocyte disease; sea-blue histiocyte diseases; sea-blue histiocyte syndrome; sea-blue histiocytoses
Parent terms: is a sphingolipidosis; is a non-Langerhans-cell histiocytosis; is a Dyslipidemias
